Organism: Rattus norvegicus
Source: Gene Ontology annotations
Aspect: biological process
Evidence codes: IBA biological aspect of ancestor; ISO sequence orthology

Genes annotated directly (4):
- Btbd7 (BTB domain containing 7): acts upstream of or within, ISO | involved in, IBA
- Cdh1 (cadherin 1): acts upstream of or within, ISO
- Snai2 (snail family transcriptional repressor 2): acts upstream of or within, ISO
- Tnf (tumor necrosis factor): acts upstream of or within, ISO

Further genes annotated to more specific terms (7):
Fgf10, Fgf7, Fgfr1, Hgf, Met, Ntn4, Pdgfa

GO term: regulation of branching involved in salivary gland morphogenesis
Any process that modulates the rate, frequency, or extent of branching morphogenesis in the salivary gland epithelium.
Identifier: GO:0060693
Parent terms: is a regulation of morphogenesis of a branching structure; is a regulation of morphogenesis of an epithelium; is a regulation of animal organ morphogenesis
Regulates: regulates branching involved in salivary gland morphogenesis
Child terms with annotated genes: regulation of branching involved in salivary gland morphogenesis by mesenchymal-epithelial signaling (5); regulation of branching involved in salivary gland morphogenesis by extracellular matrix-epithelial cell signaling (1); regulation of branching involved in salivary gland morphogenesis by epithelial-mesenchymal signaling (1)
